Relations of Homo sapiens NETO2 in MSigDB transcription factor motif sets, through Pathway Commons

NETO2 has its expression controlled by HSF1; TCF3.